immunodeficiency 88
Homo sapiens, Alliance of Genome Resources disease annotations

A primary immunodeficiency disease that is characterized by the development of disseminated mycobacterial disease following vaccination with BCG and that has material basis in homozygous mutation in the TBX21 gene on chromosome 17q21.

Identifier: DOID:0061058
Synonyms: IMD88; immunodeficiency 88, mycobacteriosis, autosomal recessive
Parent terms: is a autosomal recessive disease; is a primary immunodeficiency disease; is a Mycobacterium Infections
Evidence codes: IAGP association of genotype and phenotype

Associated genes (1):
- TBX21 (T-box transcription factor 21): implicated, IAGP
